Organism: Homo sapiens
Source: DSigDB
Evidence: kinase inhibitor profiling, GSK panel

Targets (2):
- EGFR (epidermal growth factor receptor): 12.97% of control activity at 1uM
- ERBB4 (erb-b2 receptor tyrosine kinase 4): 14.72% of control activity at 1uM

Compound: GW869810X
